Wagner syndrome
Homo sapiens, Enrichr library Rare Diseases AutoRIF ARCHS4 Predictions

Set type: genes associated with a disease
Resource: https://amp.pharm.mssm.edu/geneshot/

Genes (200):
ADAMTS12 ADAMTS2 ADAMTS7 ADCY6 ADGRA2 ADGRL2 ADGRL3 AFDN AGAP1 AGPAT4 AKT3 ALPK2 ANK2 APP ARHGAP21 ARHGAP35 ARHGAP5 ARHGEF17 ARHGEF25 ARHGEF40 ATN1 ATP2B4 B3GAT1 B4GALNT4 BACE1
BLTP1 BMPR2 BOC C1orf198 CACNA1C CADM4 CALD1 CDH11 CDH2 CDON CLASP2 COL11A1 COL16A1 COL1A1 COL1A2 COL26A1 COL3A1 COL4A2 COL4A5 COL4A6 COL5A1 COL5A2 COL8A1 CRACD CRB2
CTIF CTNND2 DAAM2 DCHS1 DCLK1 DDX17 DENND2B DKK3 DNAAF9 DPYSL3 DST DYNC1LI2 EFNB2 EXOC6B FAM131B FAM168A FAT3 FAT4 FBN1 FBN2 FBN3 FBXL7 FGFR1 FIGNL2 FLRT2
FMNL2 FSTL1 GABBR1 GAS1 GLI3 GPRC5B GRIK5 GTF2IP4 HECTD4 HEPH HIPK2 IGFBP2 IRAG1 ITGA11 JAM3 KALRN KIDINS220 KIF1B KIF26B LAMA2 LAMA4 LAMB1 LAMB2 LAMC1 LLGL1
LRP1 LRP2 MACF1 MAP2 MAP4K4 MDFI MEGF8 MEIS3 MPDZ MRC2 MTCL2 MYH10 MYL9 MYOCD NAV1 NCAM1 NEO1 NES NFASC NFATC4 NID1 NID2 NLGN2 NUAK1 NYNRIN
OBSL1 PAFAH1B1 PALLD PALM2AKAP2 PCDHGB7 PCDHGC3 PDE1C PDGFRB PHLDB1 PKD2 PLEKHG5 PRR36 PRRC2B PRRX1 PRTG PTK7 PTPN13 PTPN21 PTPRD PTPRG PTPRM PTPRS PXDN QKI RABGAP1
RBFOX2 RCOR2 RERE ROBO1 SASH1 SDK1 SDK2 SECISBP2L SELENON SEPTIN11 SERPINH1 SH3PXD2B SHC2 SLC22A17 SMO SPARC SPEG SPOCK1 SPTAN1 STOX2 SYNGAP1 SYT11 TAGLN TAOK1 TEAD2
TENM3 TENM4 TMEFF1 TMEM47 TNKS TPM1 TRIL TSPAN11 TSPAN18 TTLL7 UTRN VANGL2 WASF3 WDFY3 ZBTB47 ZCCHC24 ZFTA ZIC1 ZNF423 ZNF521 ZNF532 ZNF608 ZNF618 ZNF704 ZSWIM6
